microRNA: rno-miR-344b-1-3p
Species: Rattus norvegicus
Database: miRDB v6.0
Method: targets predicted by MirTarget, scored from 50 to 100; a score above 80 is most likely real

Predicted targets, score 80 to 90 (47):
Adm, Aff4, Arl13b, Blzf1, Bmpr1a, C8a, Cdk17, Chic2, Chtop, Dctn6, Efcab7, Epha5, Etv6, Exoc6, Fmr1, Gng5, H2ac25, Hdip1, Jrkl, Klf6, Lmtk2, Mab21l1, Ncoa4, Nfyb, Nmt1,
Nr3c1, Olr1271, Pdia4, Polr1f, Pros1, Ptpn21, Rere, Rin2, Rp2, Scamp5, Sh3glb1, Shank2, Siva1, Slc25a42, Stmp1, Tafa5, Tbx4, Trmt11, Wnt3, Zbtb44, Zdhhc15, Zer1

Predicted targets, score 90 to 100 (36):
Ppp1r2 Creb5 Kat6a Prdm11 C8h11orf87 Srsf11 Cdh11 Dlg3 Mob1b Ets1 Hivep1 Csgalnact2 Ndfip2 Cldn10 Vegfa Rc3h2 Crebrf Ash2l Tec Bpnt1 Osbpl8 Ppp6r1 Cbfb Gpr160 Usp33
Nppc Cdk13 Ipo7 Elavl4 Caps2 Smad7 Wdr44 Tlr2 Smarca1 Gad1 Orc6
